facial ganglion (part 1 of 3)
Mus musculus, Alliance of Genome Resources curated wild-type expression

Identifier: EMAPA:17569
Parent terms: is a cranial ganglion
Aspect: anatomical structure

Genes expressed here (1350):
- 1810055G02Rik: (TS23, RNA in situ) PMID:21267068
- 2310065F04Rik: (TS23, RNA in situ) PMID:21267068
- 2510009E07Rik: (TS23, RNA in situ) PMID:21267068
- 2610042L04Rik: (TS23, RNA in situ) PMID:21267068
- 4732414G09Rik: (TS23, RNA in situ) PMID:21267068
- 4732419C18Rik: (TS23, RNA in situ) PMID:21267068
- 4833439L19Rik: (TS23, RNA in situ) PMID:21267068
- 4921513I03Rik: (TS23, RNA in situ) PMID:21267068
- 4930503B20Rik: (TS23, RNA in situ) PMID:21267068
- 4930555G01Rik: (TS23, RNA in situ) PMID:21267068
- 5031439G07Rik: (TS23, RNA in situ) PMID:21267068
- 5230400M03Rik: (TS23, RNA in situ) PMID:21267068
- 5730409E04Rik: (TS23, RNA in situ) PMID:21267068
- 5830411J07Rik: (TS23, RNA in situ) PMID:21267068
- 9330159F19Rik: (TS23, RNA in situ) PMID:21267068
- 9330169B04Rik: (TS23, RNA in situ) PMID:21267068
- A130023I24Rik: (TS23, RNA in situ) PMID:21267068
- A230006K03Rik: (TS23, RNA in situ) PMID:21267068
- A330009N23Rik: (TS23, RNA in situ) PMID:21267068
- A830039N20Rik: (TS23, RNA in situ) PMID:21267068
- A930018M24Rik: (TS23, RNA in situ) PMID:21267068
- Aacs: (TS23, RNA in situ) PMID:21267068
- Aak1: (TS23, RNA in situ) PMID:21267068
- Abca3: (TS23, RNA in situ) PMID:21267068
- Abcb9 (ATP-binding cassette, sub-family B member 9): (TS23, RNA in situ) PMID:21267068
- Abcc5: (TS23, RNA in situ) PMID:21267068
- Abcg4 (ATP binding cassette subfamily G member 4): (TS23, RNA in situ) PMID:21267068
- Abhd11 (abhydrolase domain containing 11): (TS23, RNA in situ) PMID:21267068
- Abhd17c: (TS23, RNA in situ) PMID:21267068
- Ablim3: (TS23, RNA in situ) PMID:21267068
- Abr: (TS23, RNA in situ) PMID:21267068
- Abt1: (TS23, RNA in situ) PMID:21267068
- Abtb1: (TS23, RNA in situ) PMID:21267068
- Acaca: (TS23, RNA in situ) PMID:21267068
- Acadl: (TS23, RNA in situ) PMID:21267068
- Acat2 (acetyl-Coenzyme A acetyltransferase 2): (TS23, RNA in situ) PMID:21267068
- Acat3: (TS23, RNA in situ) PMID:21267068
- Acbd5: (TS23, RNA in situ) PMID:21267068
- Ackr1: (TS23, RNA in situ) PMID:21267068
- Acly: (TS23, RNA in situ) PMID:21267068
- Acot7: (TS23, RNA in situ) PMID:21267068
- Acox1: (TS23, RNA in situ) PMID:21267068
- Acsl1: (TS23, RNA in situ) PMID:21267068
- Acsl4: (TS23, RNA in situ) PMID:21267068
- Acsl6: (TS23, RNA in situ) PMID:21267068
- Actl6b: (TS23, RNA in situ) PMID:21267068
- Actr1a: (TS23, RNA in situ) PMID:21267068
- Acvr1b: (TS23, RNA in situ) PMID:21267068
- Acvr2b: (TS23, RNA in situ) PMID:21267068
- Adam10: (TS23, RNA in situ) PMID:21267068
- Adam11: (TS23, RNA in situ) PMID:21267068
- Adam19: (TS19, RNA in situ) PMID:9622634
- Adam23: (TS23, RNA in situ) PMID:21267068
- Adap1: (TS23, RNA in situ) PMID:21267068
- Adar: (TS23, RNA in situ) PMID:21267068
- Adcy1: (TS23, RNA in situ) PMID:21267068
- Adcy3: (TS23, RNA in situ) PMID:21267068
- Adcyap1 (adenylate cyclase activating polypeptide 1): (TS23, RNA in situ) PMID:21267068; (TS19, RNA in situ) PMID:9729410
- Add2: (TS23, RNA in situ) PMID:21267068
- Adgra3: (TS17, RNA in situ) PMID:18848646
- Adgrg2 (adhesion G protein-coupled receptor G2): (TS23, RNA in situ) PMID:21267068
- Agap1: (TS23, RNA in situ) PMID:21267068
- Agl: (TS23, RNA in situ) PMID:21267068
- Ago1: (TS23, RNA in situ) PMID:21267068
- Agps: (TS23, RNA in situ) PMID:21267068
- Agtpbp1 (ATP/GTP binding protein 1): (TS23, RNA in situ) PMID:21267068
- Ahcyl2: (TS23, RNA in situ) PMID:21267068
- Akap11 (A kinase anchor protein 11): (TS23, RNA in situ) PMID:21267068
- Akap6: (TS23, RNA in situ) PMID:21267068
- Akirin1: (TS23, RNA in situ) PMID:21267068
- Akr1b8: (TS23, RNA in situ) PMID:21267068
- Akt3: (TS23, RNA in situ) PMID:21267068
- Aktip: (TS23, RNA in situ) PMID:21267068
- Aldoart2: (TS23, RNA in situ) PMID:21267068
- Alk: (TS17, immunohistochemistry) PMID:16458083; (TS19, RNA in situ) PMID:16458083; 8 more
- Amer1: (TS22, RNA in situ) PMID:20503382
- Amer2: (TS22, RNA in situ) PMID:20503382; (TS23, RNA in situ) PMID:21267068
- Amer3: (TS17, RNA in situ) PMID:20503382
- Amigo1: (TS17, RNA in situ) PMID:18848646
- Amigo2: (TS23, RNA in situ) PMID:21267068
- Amy (amylase complex): (TS23, RNA in situ) PMID:21267068
- Amy1: (TS23, RNA in situ) PMID:21267068
- Amz2: (TS23, RNA in situ) PMID:21267068
- Ankrd13c: (TS23, RNA in situ) PMID:21267068
- Ankrd6: (TS23, RNA in situ) PMID:21267068
- Ap2a1: (TS23, RNA in situ) PMID:21267068
- Ap3b2: (TS23, RNA in situ) PMID:21267068
- Ap3m2: (TS23, RNA in situ) PMID:21267068
- Ap3s2: (TS23, RNA in situ) PMID:21267068
- Apba1: (TS23, RNA in situ) PMID:21267068
- Apbb1: (TS23, RNA in situ) PMID:21267068
- Apc: (TS23, RNA in situ) PMID:21267068
- Apc2: (TS23, RNA in situ) PMID:21267068
- Aplp1: (TS23, RNA in situ) PMID:21267068
- App: (TS20, immunohistochemistry) PMID:8207383; (TS17, immunohistochemistry) PMID:8207383
- Arf4 (ARF GTPase 4): (TS23, RNA in situ) PMID:21267068
- Arfgef3: (TS23, RNA in situ) PMID:21267068
- Arhgap12: (TS23, RNA in situ) PMID:21267068
- Arhgap24: (TS23, RNA in situ) PMID:21267068
- Arhgap39: (TS23, RNA in situ) PMID:21267068
- Arhgap44: (TS23, RNA in situ) PMID:21267068
- Arhgdig: (TS23, RNA in situ) PMID:21267068
- Arid5a: (TS23, RNA in situ) PMID:21267068
- Arl4c: (TS23, RNA in situ) PMID:21267068
- Arl5a: (TS23, RNA in situ) PMID:21267068
- Arl8a: (TS23, RNA in situ) PMID:21267068
- Armcx1: (TS23, RNA in situ) PMID:21267068
- Arnt: (TS19, immunohistochemistry) PMID:8589438
- Arnt2: (TS23, RNA in situ) PMID:21267068
- Arpc5l: (TS23, RNA in situ) PMID:21267068
- Arpp21: (TS23, RNA in situ) PMID:21267068
- Arrb1 (arrestin, beta 1): (TS23, RNA in situ) PMID:21267068
- Art3 (ADP-ribosyltransferase 3): (TS23, RNA in situ) PMID:21267068
- Arxes1 (adipocyte-related X-chromosome expressed sequence 1): (TS23, RNA in situ) PMID:21267068
- Asic2: (TS23, RNA in situ) PMID:21267068
- Asic3 (acid-sensing ion channel 3): (TS23, RNA in situ) PMID:21267068
- Asns: (TS23, RNA in situ) PMID:21267068
- Aspa (aspartoacylase): (TS23, RNA in situ) PMID:21267068
- Astn2: (TS23, RNA in situ) PMID:21267068
- Atcay: (TS23, RNA in situ) PMID:21267068
- Ate1: (TS23, RNA in situ) PMID:21267068
- Atf5: (TS23, RNA in situ) PMID:21267068
- Atl2: (TS23, RNA in situ) PMID:21267068
- Atp11a: (TS23, RNA in situ) PMID:21267068
- Atp13a2: (TS23, RNA in situ) PMID:21267068
- Atp1a2: (TS23, RNA in situ) PMID:21267068
- Atp1b1: (TS23, RNA in situ) PMID:21267068
- Atp2b2: (TS23, RNA in situ) PMID:21267068
- Atp6ap1: (TS23, RNA in situ) PMID:21267068
- Atp6v0c: (TS23, RNA in situ) PMID:21267068
- Atp6v0d1: (TS23, RNA in situ) PMID:21267068
- Atp6v0e2: (TS23, RNA in situ) PMID:21267068
- Atp6v1a (ATPase, H+ transporting, lysosomal V1 subunit A): (TS23, RNA in situ) PMID:21267068
- Atp6v1b2: (TS23, RNA in situ) PMID:21267068
- Atp6v1c1: (TS23, RNA in situ) PMID:21267068
- Atp6v1d: (TS23, RNA in situ) PMID:21267068
- Atp6v1e1: (TS23, RNA in situ) PMID:21267068
- Atp6v1g1: (TS23, RNA in situ) PMID:21267068
- Atp6v1g2 (ATPase, H+ transporting, lysosomal V1 subunit G2): (TS23, RNA in situ) PMID:21267068
- Atp8a1: (TS23, RNA in situ) PMID:21267068
- Atp8a2: (TS23, RNA in situ) PMID:21267068
- Atrn: (TS23, RNA in situ) PMID:21267068
- Atxn2: (TS23, RNA in situ) PMID:21267068
- AU021063: (TS23, RNA in situ) PMID:21267068
- Avil: (TS27, RNA in situ) PMID:18160648; (TS22, RNA in situ) PMID:18160648; 1 more
- Avl9: (TS23, RNA in situ) PMID:21267068
- B230354K17Rik: (TS23, RNA in situ) PMID:21267068
- B2m (beta-2 microglobulin): (TS22, RT-PCR) PMID:24378336
- B3galnt1: (TS23, RNA in situ) PMID:21267068
- B4galnt1: (TS23, RNA in situ) PMID:21267068
- B4galt5: (TS23, RNA in situ) PMID:21267068
- B4galt6: (TS23, RNA in situ) PMID:21267068
- B4gat1: (TS23, RNA in situ) PMID:21267068
- Barx2: (TS23, RNA in situ) PMID:21267068
- Bbln: (TS23, RNA in situ) PMID:21267068
- Bbs9: (TS23, RNA in situ) PMID:21267068
- BC027582: (TS23, RNA in situ) PMID:21267068
- Bcat1: (TS23, RNA in situ) PMID:21267068
- Bcl7a: (TS23, RNA in situ) PMID:21267068
- Bdh1: (TS23, RNA in situ) PMID:21267068
- Bex1: (TS23, RNA in situ) PMID:21267068
- Bex2: (TS23, RNA in situ) PMID:21267068
- Bhlhb9: (TS23, RNA in situ) PMID:21267068
- Bicd2: (TS23, RNA in situ) PMID:21267068
- Bkgd: (TS23, RNA in situ) PMID:21267068
- Bltp2 (bridge-like lipid transfer protein family member 2): (TS23, RNA in situ) PMID:21267068
- Bmerb1: (TS23, RNA in situ) PMID:21267068
- Bnc2: (TS23, RNA in situ) PMID:21267068
- Bnip5: (TS23, RNA in situ) PMID:21267068
- Brap: (TS23, RNA in situ) PMID:21267068
- Brd2: (TS23, RNA in situ) PMID:21267068
- Brd8: (TS23, RNA in situ) PMID:21267068
- Bsn: (TS23, RNA in situ) PMID:21267068
- C130070B15Rik: (TS23, RNA in situ) PMID:21267068
- C230086J09Rik: (TS23, RNA in situ) PMID:21267068
- C2cd2l: (TS23, RNA in situ) PMID:21267068
- C9orf72: (TS23, RNA in situ) PMID:21267068
- Ca11: (TS23, RNA in situ) PMID:21267068
- Cab39: (TS23, RNA in situ) PMID:21267068
- Cacna1a: (TS23, RNA in situ) PMID:21267068
- Cacna1h: (TS23, RNA in situ) PMID:21267068
- Cacna2d2: (TS23, RNA in situ) PMID:21267068
- Cacna2d3: (TS23, RNA in situ) PMID:21267068
- Cacnb1: (TS23, RNA in situ) PMID:21267068
- Cacnb3: (TS23, RNA in situ) PMID:21267068
- Cacng4: (TS23, RNA in situ) PMID:21267068
- Cacng5: (TS23, RNA in situ) PMID:21267068
- Cacybp: (TS23, RNA in situ) PMID:21267068
- Cadm1: (TS23, RNA in situ) PMID:21267068
- Cadm3: (TS23, RNA in situ) PMID:21267068
- Cadps: (TS23, RNA in situ) PMID:21267068
- Camk2b: (TS23, RNA in situ) PMID:21267068
- Camk2d: (TS23, RNA in situ) PMID:21267068
- Camk2g: (TS23, RNA in situ) PMID:21267068
- Camkk2: (TS23, RNA in situ) PMID:21267068
- Camsap2 (calmodulin regulated spectrin-associated protein family, member 2): (TS23, RNA in situ) PMID:21267068
- Carns1: (TS23, RNA in situ) PMID:21267068
- Caskin1: (TS23, RNA in situ) PMID:21267068
- Casp3: (TS21, immunohistochemistry) PMID:24378336; (TS17, RNA in situ) PMID:9070890
- Casz1: (TS23, RNA in situ) PMID:21267068
- Cbarp: (TS23, RNA in situ) PMID:21267068
- Cc2d1b: (TS23, RNA in situ) PMID:21267068
- Ccdc148: (TS23, RNA in situ) PMID:21267068
- Ccdc184: (TS23, RNA in situ) PMID:21267068
- Ccdc188: (TS23, RNA in situ) PMID:21267068
- Ccdc28b: (TS23, RNA in situ) PMID:21267068
- Ccdc60: (TS23, RNA in situ) PMID:21267068
- Ccdc85a: (TS23, RNA in situ) PMID:21267068
- Ccdc92: (TS23, RNA in situ) PMID:21267068
- Ccer1: (TS23, RNA in situ) PMID:21267068
- Ccl2: (TS23, RNA in situ) PMID:21267068
- Ccpg1 (cell cycle progression 1): (TS23, RNA in situ) PMID:21267068
- Ccser1: (TS23, RNA in situ) PMID:21267068
- Ccser2: (TS23, RNA in situ) PMID:21267068
- Cd200: (TS23, RNA in situ) PMID:21267068
- Cd200r2: (TS23, RNA in situ) PMID:21267068
- Cd44: (TS22, RT-PCR) PMID:24378336
- Cd59a: (TS23, RNA in situ) PMID:21267068
- Cdc7 (cell division cycle 7): (TS23, RNA in situ) PMID:21267068
- Cdh1: (TS23, RNA in situ) PMID:21267068
- Cdh19: (TS17, RNA in situ) PMID:34425092
- Cdh2: (TS23, RNA in situ) PMID:21267068
- Cdh8: (TS21, RNA in situ) PMID:14522873; (TS20, RNA in situ) PMID:14522873; 2 more
- Cdhr1: (TS23, RNA in situ) PMID:21267068
- Cdk14: (TS23, RNA in situ) PMID:21267068
- Cdk16: (TS23, RNA in situ) PMID:21267068
- Cdkn2a: (TS23, RNA in situ) PMID:21267068
- Cdkn2d: (TS23, RNA in situ) PMID:21267068
- Cdr1os (cerebellar degeneration related antigen 1, opposite strand): (TS23, RNA in situ) PMID:21267068
- Celf3 (CUGBP, Elav-like family member 3): (TS23, RNA in situ) PMID:21267068
- Celsr3: (TS23, RNA in situ) PMID:21267068
- Cend1: (TS23, RNA in situ) PMID:21267068
- Cenpo: (TS23, RNA in situ) PMID:21267068
- Cep68: (TS23, RNA in situ) PMID:21267068
- Cep83: (TS23, RNA in situ) PMID:21267068
- Cers4: (TS23, RNA in situ) PMID:21267068
- Ces2g: (TS23, RNA in situ) PMID:21267068
- Cfap90: (TS23, RNA in situ) PMID:21267068
- Cflar: (TS23, RNA in situ) PMID:21267068
- Cgref1 (cell growth regulator with EF hand domain 1): (TS23, RNA in situ) PMID:21267068
- Chd5: (TS23, RNA in situ) PMID:21267068
- Chd7: (TS20, knock-in reporter) PMID:17334657; (TS20, RNA in situ) PMID:16207732
- Chdh (choline dehydrogenase): (TS23, RNA in situ) PMID:21267068
- Chga: (TS23, RNA in situ) PMID:21267068
- Chgb: (TS23, RNA in situ) PMID:21267068
- Chrm2: (TS23, RNA in situ) PMID:21267068
- Chst15: (TS23, RNA in situ) PMID:21267068
- Chuk: (TS22, RT-PCR) PMID:24378336
- Churc1: (TS23, RNA in situ) PMID:21267068
- Ciapin1: (TS23, RNA in situ) PMID:21267068
- Cisd1: (TS23, RNA in situ) PMID:21267068
- Ckap5: (TS23, RNA in situ) PMID:21267068
- Ckb: (TS23, RNA in situ) PMID:21267068
- Ckm (creatine kinase, muscle): (TS23, RNA in situ) PMID:21267068
- Clasp2: (TS23, RNA in situ) PMID:21267068
- Clcn2: (TS23, RNA in situ) PMID:21267068
- Clcn3 (chloride channel, voltage-sensitive 3): (TS23, RNA in situ) PMID:21267068
- Clcn6: (TS23, RNA in situ) PMID:21267068
- Clcn7: (TS23, RNA in situ) PMID:21267068
- Clip2: (TS23, RNA in situ) PMID:21267068
- Cltb: (TS23, RNA in situ) PMID:21267068
- Cmpk2: (TS23, RNA in situ) PMID:21267068
- Cntn1: (TS23, RNA in situ) PMID:21267068
- Cntn2: (TS22, RT-PCR) PMID:24378336
- Cntnap2: (TS23, RNA in situ) PMID:21267068
- Coa5: (TS23, RNA in situ) PMID:21267068
- Comt: (TS23, RNA in situ) PMID:21267068
- Cops5: (TS23, RNA in situ) PMID:21267068
- Coro2a: (TS23, RNA in situ) PMID:21267068
- Coro7 (coronin 7): (TS23, RNA in situ) PMID:21267068
- Cox19 (cytochrome c oxidase assembly protein 19): (TS23, RNA in situ) PMID:21267068
- Coxfa4: (TS23, RNA in situ) PMID:21267068
- Cplx1: (TS23, RNA in situ) PMID:21267068
- Cpne4: (TS23, RNA in situ) PMID:21267068
- Cpt1c: (TS23, RNA in situ) PMID:21267068
- Crebzf: (TS23, RNA in situ) PMID:21267068
- Cript: (TS23, RNA in situ) PMID:21267068
- Crmp1: (TS23, RNA in situ) PMID:21267068
- Crocc2: (TS23, RNA in situ) PMID:21267068
- Crtac1: (TS23, RNA in situ) PMID:21267068
- Csdc2: (TS23, RNA in situ) PMID:21267068
- Csf1r: (TS22, RT-PCR) PMID:24378336
- Csmd2 (CUB and Sushi multiple domains 2): (TS23, RNA in situ) PMID:21267068
- Csn1s2a: (TS23, RNA in situ) PMID:21267068
- Csnk1e: (TS23, RNA in situ) PMID:21267068
- Cspp1 (centrosome and spindle pole associated protein 1): (TS23, RNA in situ) PMID:21267068
- Cstf3: (TS23, RNA in situ) PMID:21267068
- Ctcfl: (TS23, RNA in situ) PMID:21267068
- Ctnna2: (TS23, RNA in situ) PMID:21267068
- Ctnnd2: (TS23, RNA in situ) PMID:21267068
- Ctxn1: (TS23, RNA in situ) PMID:21267068
- Cxadr (coxsackie virus and adenovirus receptor): (TS23, RNA in situ) PMID:21267068
- Cxxc4: (TS23, RNA in situ) PMID:21267068
- Cyb5r4: (TS23, RNA in situ) PMID:21267068
- Cycs: (TS23, RNA in situ) PMID:21267068
- Cyfip2: (TS23, RNA in situ) PMID:21267068
- Cyp17a1: (TS26, immunohistochemistry) PMID:7588260
- Cyp26a1: (TS17, RNA in situ) PMID:10354487
- Cyp4x1: (TS23, RNA in situ) PMID:21267068
- D030044L04Rik: (TS23, RNA in situ) PMID:21267068
- D030059C06Rik: (TS23, RNA in situ) PMID:21267068
- D430041D05Rik: (TS23, RNA in situ) PMID:21267068
- D630045J12Rik: (TS23, RNA in situ) PMID:21267068
- D930028M14Rik: (TS23, RNA in situ) PMID:21267068
- D930030O05Rik: (TS23, RNA in situ) PMID:21267068
- Daam1: (TS17, RNA in situ) PMID:15533824
- Daam2: (TS17, RNA in situ) PMID:15533824
- Dach1 (dachshund family transcription factor 1): (TS23, RNA in situ) PMID:21267068
- Dbr1 (debranching RNA lariats 1): (TS23, RNA in situ) PMID:21267068
- Dclk2: (TS23, RNA in situ) PMID:21267068
- Dcps: (TS23, RNA in situ) PMID:21267068
- Dcun1d4: (TS23, RNA in situ) PMID:21267068
- Dcun1d5: (TS23, RNA in situ) PMID:21267068
- Dcx: (TS23, RNA in situ) PMID:21267068
- Ddhd1: (TS23, RNA in situ) PMID:21267068
- Dgkz: (TS23, RNA in situ) PMID:21267068
- Dhcr24: (TS23, RNA in situ) PMID:21267068
- Dhx9: (TS23, RNA in situ) PMID:21267068
- Diablo: (TS23, RNA in situ) PMID:21267068
- Diras1: (TS23, RNA in situ) PMID:21267068
- Disp2: (TS23, RNA in situ) PMID:21267068
- Dixdc1: (TS19, RNA in situ) PMID:16378754; (TS20, RNA in situ) PMID:16378754; 1 more
- Dlg4: (TS23, RNA in situ) PMID:21267068
- Dlgap4: (TS23, RNA in situ) PMID:21267068
- Dmtn: (TS23, RNA in situ) PMID:21267068
- Dmxl2: (TS23, RNA in situ) PMID:21267068
- Dnajb2: (TS23, RNA in situ) PMID:21267068
- Dnajb5: (TS23, RNA in situ) PMID:21267068
- Dnajc6: (TS23, RNA in situ) PMID:21267068
- Dnase2b: (TS23, RNA in situ) PMID:21267068
- Dner: (TS23, RNA in situ) PMID:21267068
- Dock10: (TS23, RNA in situ) PMID:21267068
- Dok4: (TS23, RNA in situ) PMID:21267068; (TS22, RT-PCR) PMID:24378336
- Dok6: (TS23, RNA in situ) PMID:21267068
- Dpp6: (TS23, RNA in situ) PMID:21267068
- Dpysl3: (TS23, RNA in situ) PMID:21267068
- Drc4: (TS23, RNA in situ) PMID:21267068
- Drd5: (TS23, RNA in situ) PMID:21267068
- Drgx: (TS23, RNA in situ) PMID:19598127
- Dtna: (TS23, RNA in situ) PMID:21267068
- Dubr: (TS23, RNA in situ) PMID:21267068
- Dusp26: (TS23, RNA in situ) PMID:21267068
- Dvl3: (TS23, RNA in situ) PMID:21267068
- Dync1h1: (TS23, RNA in situ) PMID:21267068
- Dync1i1: (TS23, RNA in situ) PMID:21267068
- Dync1i2: (TS23, RNA in situ) PMID:21267068; (TS19, RNA in situ) PMID:10049579
- Dynlt3: (TS23, RNA in situ) PMID:21267068
- E030030I06Rik: (TS23, RNA in situ) PMID:21267068
- Ebf1: (TS20, immunohistochemistry) PMID:8756438
- Echdc1 (enoyl Coenzyme A hydratase domain containing 1): (TS23, RNA in situ) PMID:21267068
- Echdc2: (TS23, RNA in situ) PMID:21267068
- Ednrb: (TS23, RNA in situ) PMID:21267068; (TS19, knock-in reporter) PMID:12812796; 2 more
- Eepd1 (endonuclease/exonuclease/phosphatase family domain containing 1): (TS23, RNA in situ) PMID:21267068; (TS21, RNA in situ) PMID:16139508
- Egr2: (TS19, knock-in reporter) PMID:7903221; (TS17, RNA in situ) PMID:2915691
- Eif2b1: (TS23, RNA in situ) PMID:21267068
- Eif4g3: (TS23, RNA in situ) PMID:21267068
- Elavl2: (TS23, RNA in situ) PMID:21267068
- Elfn1: (TS23, RNA in situ) PMID:21267068
- Eloc: (TS23, RNA in situ) PMID:21267068
- Emb (embigin): (TS23, RNA in situ) PMID:21267068
- Eno2: (TS23, RNA in situ) PMID:21267068
- Enox1: (TS23, RNA in situ) PMID:21267068
- Epb41l4a: (TS23, RNA in situ) PMID:21267068
- Epdr1: (TS23, RNA in situ) PMID:21267068
- Epha2: (TS22, immunohistochemistry) PMID:8183555
- Epha5: (TS23, RNA in situ) PMID:21267068; (TS22, RNA in situ) PMID:9221918
- Epha8: (TS23, RNA in situ) PMID:21267068
- Ephb3: (TS23, RNA in situ) PMID:21267068
- Ephx1: (TS23, RNA in situ) PMID:21267068
- Eps15 (EGFR pathway substrate 15): (TS23, RNA in situ) PMID:21267068
- Erc2: (TS23, RNA in situ) PMID:21267068
- Esx1: (TS23, RNA in situ) PMID:21267068
- Esyt1: (TS23, RNA in situ) PMID:21267068
- Etnk1: (TS23, RNA in situ) PMID:21267068
- Etos1: (TS23, RNA in situ) PMID:21267068
- Evx2: (TS23, RNA in situ) PMID:21267068
- Exoc4: (TS23, RNA in situ) PMID:21267068
- Extl3: (TS23, RNA in situ) PMID:21267068
- Eya1: (TS22, RT-PCR) PMID:24378336; (TS20, RNA in situ) PMID:9006082; 1 more
- Eya2: (TS20, RNA in situ) PMID:9006082; (TS20, knock-in reporter) PMID:33715274; 1 more
- Faap100: (TS23, RNA in situ) PMID:21267068
- Fabp7: (TS23, RNA in situ) PMID:21267068
- Fads3: (TS23, RNA in situ) PMID:21267068
- Fah: (TS23, RNA in situ) PMID:21267068
- Fam184b: (TS23, RNA in situ) PMID:21267068
- Fam199x: (TS23, RNA in situ) PMID:21267068
- Fam89a (family with sequence similarity 89, member A): (TS23, RNA in situ) PMID:21267068
- Fam89b: (TS23, RNA in situ) PMID:21267068
- Farsa: (TS23, RNA in situ) PMID:21267068
- Fasn: (TS23, RNA in situ) PMID:21267068
- Fat3: (TS23, RNA in situ) PMID:21267068
- Fbxl22: (TS23, RNA in situ) PMID:21267068
- Fbxo21: (TS23, RNA in situ) PMID:21267068
- Fbxo25: (TS22, RNA in situ) PMID:16278047; (TS23, RNA in situ) PMID:21267068
- Fbxo45 (F-box protein 45): (TS23, RNA in situ) PMID:21267068
- Fbxo9: (TS23, RNA in situ) PMID:21267068
- Fdft1: (TS23, RNA in situ) PMID:21267068
- Fdps: (TS23, RNA in situ) PMID:21267068
- Fgd3: (TS23, RNA in situ) PMID:21267068
- Fgd4: (TS23, RNA in situ) PMID:21267068
- Fgf1: (TS22, RNA in situ) PMID:16123981
- Fgf10 (fibroblast growth factor 10): (TS22, RNA in situ) PMID:16123981
- Fgf13 (fibroblast growth factor 13): (TS22, RNA in situ) PMID:9232594; (TS17, RNA in situ) PMID:9232594
- Fhod1: (TS23, RNA in situ) PMID:21267068
- Fhod3 (formin homology 2 domain containing 3): (TS23, RNA in situ) PMID:21267068
- Firre: (TS23, RNA in situ) PMID:21267068
- Fkbp15: (TS23, RNA in situ) PMID:21267068
- Flot1: (TS23, RNA in situ) PMID:21267068
- Flrt1 (fibronectin leucine rich transmembrane protein 1): (TS18, RNA in situ) PMID:16872596
- Flywch1: (TS23, RNA in situ) PMID:21267068
- Foxj3: (TS19, RNA in situ) PMID:15366017
- Foxs1: (TS19, knock-in reporter) PMID:15872002
- Frmd5 (FERM domain containing 5): (TS23, RNA in situ) PMID:21267068
- Frmpd2 (FERM and PDZ domain containing 2): (TS23, RNA in situ) PMID:21267068
- Frmpd4: (TS23, RNA in situ) PMID:21267068
- Fry: (TS23, RNA in situ) PMID:21267068
- Fscn1: (TS22, RNA in situ) PMID:15465486; (TS20, RNA in situ) PMID:15465486; 1 more
- Fsd1 (fibronectin type 3 and SPRY domain-containing protein): (TS23, RNA in situ) PMID:21267068
- Fuca2: (TS23, RNA in situ) PMID:21267068
- Fxyd6: (TS23, RNA in situ) PMID:21267068
- Gabarapl1: (TS23, RNA in situ) PMID:21267068
- Gabbr1 (gamma-aminobutyric acid type B receptor subunit 1): (TS23, RNA in situ) PMID:21267068
- Gabrb3: (TS23, RNA in situ) PMID:21267068
- Gabrg2: (TS23, RNA in situ) PMID:21267068
- Gadd45a: (TS17, RNA in situ) PMID:21843656
- Gadd45g: (TS17, RNA in situ) PMID:21843656
- Galnt17: (TS23, RNA in situ) PMID:21267068
- Galnt9: (TS23, RNA in situ) PMID:21267068
- Gap43: (TS21, immunohistochemistry) PMID:12106019; (TS23, RNA in situ) PMID:21267068; 7 more
- Gapvd1: (TS23, RNA in situ) PMID:21267068
- Gata3: (TS17, RNA in situ) PMID:7956841; (TS19, immunohistochemistry) PMID:31918020
- Gba2: (TS23, RNA in situ) PMID:21267068
- Gdap1l1: (TS23, RNA in situ) PMID:21267068
- Gdap2: (TS23, RNA in situ) PMID:21267068
- Gde1: (TS23, RNA in situ) PMID:21267068
- Gdf6: (TS23, RNA in situ) PMID:21267068
- Gdpd1: (TS23, RNA in situ) PMID:21267068
- Gdpd5: (TS23, RNA in situ) PMID:21267068
- Get1: (TS23, RNA in situ) PMID:21267068
- Ggt7: (TS23, RNA in situ) PMID:21267068
- Ghitm: (TS23, RNA in situ) PMID:21267068
- Gigyf1: (TS23, RNA in situ) PMID:21267068
- Gm10340: (TS23, RNA in situ) PMID:21267068
- Gm16434: (TS23, RNA in situ) PMID:21267068
- Gm2824: (TS23, RNA in situ) PMID:21267068
- Gm3099 (predicted gene 3099): (TS23, RNA in situ) PMID:21267068
- Gm4425: (TS23, RNA in situ) PMID:21267068
- Gm5094: (TS23, RNA in situ) PMID:21267068
- Gm5546: (TS23, RNA in situ) PMID:21267068
- Gm5577: (TS23, RNA in situ) PMID:21267068
